Set: defensin
Organism: Homo sapiens
Source: Harmonizome dataset GeneRIF Biological Term Annotations
Set type: biological term
Association: gene-biological term associations from literature-supported statements describing functions of genes
Measurement: association by literature curation

Genes (16):
- CXCR4 (C-X-C motif chemokine receptor 4)
- DEFA1 (defensin alpha 1)
- DEFA5 (defensin alpha 5)
- DEFA6 (defensin alpha 6)
- DEFB1 (defensin beta 1)
- DEFB103A (defensin beta 103A)
- DEFB103B (defensin beta 103B)
- DEFB104A (defensin beta 104A)
- DEFB105A (defensin beta 105A)
- DEFB4A (defensin beta 4A)
- FAM3A (FAM3 metabolism regulating signaling molecule A)
- ITGAV (integrin subunit alpha V)
- ITGB5 (integrin subunit beta 5)
- TLR2 (toll like receptor 2)
- TLR4 (toll like receptor 4)
- TNFRSF1A (TNF receptor superfamily member 1A)
